# PMC10363146-41598 2023 38681 MOESM1 ESM.pdf-458-SPZ1 SPZ1

Organism: Homo sapiens
Source: Enrichr library Rummagene transcription factors
Set type: gene sets mined from supplementary tables of open-access papers
Resource: https://rummagene.com/

Genes (29):
- ADAM8 (ADAM metallopeptidase domain 8)
- CYP7A1 (cytochrome P450 family 7 subfamily A member 1)
- DDX5 (DEAD-box helicase 5)
- EIF4G1 (eukaryotic translation initiation factor 4 gamma 1)
- HCK (HCK proto-oncogene, Src family tyrosine kinase)
- HMX3 (H6 family homeobox 3)
- KDM5C (lysine demethylase 5C)
- KLF4 (KLF transcription factor 4)
- MAP2K3 (mitogen-activated protein kinase kinase 3)
- MIDEAS (mitotic deacetylase associated SANT domain protein)
- MLKL (mixed lineage kinase domain like pseudokinase)
- OTUD3 (OTU deubiquitinase 3)
- PER2 (period circadian regulator 2)
- PPP1R18 (protein phosphatase 1 regulatory subunit 18)
- RAI14 (retinoic acid induced 14)
- REL (REL proto-oncogene, NF-kB subunit)
- S100A7 (S100 calcium binding protein A7)
- S100A7A (S100 calcium binding protein A7A)
- S100A7P3 (S100 calcium binding protein A7 pseudogene 3)
- SLC15A4 (solute carrier family 15 member 4)
- SLC2A14 (solute carrier family 2 member 14)
- SLC2A3 (solute carrier family 2 member 3)
- STING1 (stimulator of interferon response cGAMP interactor 1)
- TAC4 (tachykinin precursor 4)
- TDG (thymine DNA glycosylase)
- ULBP1 (UL16 binding protein 1)
- ULBP2 (UL16 binding protein 2)
- ULBP3 (UL16 binding protein 3)
- ZFPM2 (zinc finger protein, FOG family member 2)

Study: PMC10363146
